Gene set: DG(22:1(13Z)/22:6(4Z,7Z,10Z,13Z,16Z,19Z)/0:0)
Species: Homo sapiens
Database: Harmonizome dataset HMDB Metabolites of Enzymes
Link: http://www.hmdb.ca/metabolites/HMDB07643
Set type: metabolite
Association: protein-metabolite associations by manual literature curation
Measurement: association by literature curation

Genes (120):
- PLEKHM3 (pleckstrin homology domain containing M3)
- KSR1 (kinase suppressor of ras 1)
- PRKCH (protein kinase C eta)
- BRAF (B-Raf proto-oncogene, serine/threonine kinase)
- RASGRP3 (RAS guanyl releasing protein 3)
- RASSF5 (Ras association domain family member 5)
- CHPT1 (choline phosphotransferase 1)
- PNPLA3 (patatin like domain 3, 1-acylglycerol-3-phosphate O-acyltransferase)
- PLCG1 (phospholipase C gamma 1)
- SGMS2 (sphingomyelin synthase 2)
- PLCH2 (phospholipase C eta 2)
- PRKCD (protein kinase C delta)
- VAV3 (vav guanine nucleotide exchange factor 3)
- STAC3 (SH3 and cysteine rich domain 3)
- CDC42BPG (CDC42 binding protein kinase gamma)
- ROCK1 (Rho associated coiled-coil containing protein kinase 1)
- DGKB (diacylglycerol kinase beta)
- PRKCI (protein kinase C iota)
- RAPGEF2 (Rap guanine nucleotide exchange factor 2)
- PRKCE (protein kinase C epsilon)
- LIPG (lipase G, endothelial type)
- MYO9B (myosin IXB)
- MOGAT1 (monoacylglycerol O-acyltransferase 1)
- PGS1 (phosphatidylglycerophosphate synthase 1)
- AKAP13 (A-kinase anchoring protein 13)
- PRKCG (protein kinase C gamma)
- CIT (citron rho-interacting serine/threonine kinase)
- LIPF (lipase F, gastric type)
- RASGRP1 (RAS guanyl releasing protein 1)
- PRKCZ (protein kinase C zeta)
- UNC13A (unc-13 homolog A)
- PLEKHM1 (pleckstrin homology and RUN domain containing M1)
- STAC (SH3 and cysteine rich domain)
- TRPC7 (transient receptor potential cation channel subfamily C member 7)
- PNLIPRP3 (pancreatic lipase related protein 3)
- SGMS1 (sphingomyelin synthase 1)
- DGAT2L6 (diacylglycerol O-acyltransferase 2 like 6)
- CDC42BPA (CDC42 binding protein kinase alpha)
- RASGRP2 (RAS guanyl releasing protein 2)
- PLCB1 (phospholipase C beta 1)
- PLPP1 (phospholipid phosphatase 1)
- CHN1 (chimerin 1)
- DGKK (diacylglycerol kinase kappa)
- UNC13C (unc-13 homolog C)
- LIPE (lipase E, hormone sensitive type)
- PLEKHM1P1 (pleckstrin homology and RUN domain containing M1 pseudogene 1)
- MOGAT3 (monoacylglycerol O-acyltransferase 3)
- PLCD3 (phospholipase C delta 3)
- PCYT1A (phosphate cytidylyltransferase 1A, choline)
- DGAT2 (diacylglycerol O-acyltransferase 2)
- CDS1 (CDP-diacylglycerol synthase 1)
- PRKCB (protein kinase C beta)
- ROCK2 (Rho associated coiled-coil containing protein kinase 2)
- PITPNM1 (phosphatidylinositol transfer protein membrane associated 1)
- AWAT1 (acyl-CoA wax alcohol acyltransferase 1)
- DGKE (diacylglycerol kinase epsilon)
- DGKD (diacylglycerol kinase delta)
- PNLIP (pancreatic lipase)
- RAF1 (Raf-1 proto-oncogene, serine/threonine kinase)
- RASGRP4 (RAS guanyl releasing protein 4)
- DGKA (diacylglycerol kinase alpha)
- PRKD2 (protein kinase D2)
- PLCZ1 (phospholipase C zeta 1)
- CDS2 (CDP-diacylglycerol synthase 2)
- GAL3ST1 (galactose-3-O-sulfotransferase 1)
- LIPC (lipase C, hepatic type)
- VAV2 (vav guanine nucleotide exchange factor 2)
- AGK (acylglycerol kinase)
- PNLIPRP1 (pancreatic lipase related protein 1)
- PLCB2 (phospholipase C beta 2)
- AWAT2 (acyl-CoA wax alcohol acyltransferase 2)
- TNS2 (tensin 2)
- PLCB3 (phospholipase C beta 3)
- CDIPT (CDP-diacylglycerol--inositol 3-phosphatidyltransferase)
- LPL (lipoprotein lipase)
- ARHGAP45 (Rho GTPase activating protein 45)
- PLPP2 (phospholipid phosphatase 2)
- STAC2 (SH3 and cysteine rich domain 2)
- ARHGEF2 (Rho/Rac guanine nucleotide exchange factor 2)
- PLCE1 (phospholipase C epsilon 1)
- DGKI (diacylglycerol kinase iota)
- TRPC6 (transient receptor potential cation channel subfamily C member 6)
- VAV1 (vav guanine nucleotide exchange factor 1)
- PDZD8 (PDZ domain containing 8)
- PRKD3 (protein kinase D3)
- DGKZ (diacylglycerol kinase zeta)
- DGAT1 (diacylglycerol O-acyltransferase 1)
- ARHGAP29 (Rho GTPase activating protein 29)
- DGKQ (diacylglycerol kinase theta)
- DGKH (diacylglycerol kinase eta)
- MOGAT2 (monoacylglycerol O-acyltransferase 2)
- PLCD1 (phospholipase C delta 1)
- PLCD4 (phospholipase C delta 4)
- DAGLB (diacylglycerol lipase beta)
- RACGAP1 (Rac GTPase activating protein 1)
- PNPLA2 (patatin like domain 2, triacylglycerol lipase)
- MYO9A (myosin IXA)
- PRKD1 (protein kinase D1)
- ARAF (A-Raf proto-oncogene, serine/threonine kinase)
- KSR2 (kinase suppressor of ras 2)
- PLCG2 (phospholipase C gamma 2)
- PRKCQ (protein kinase C theta)
- ARHGEF28 (Rho guanine nucleotide exchange factor 28)
- DGKG (diacylglycerol kinase gamma)
- PLCB4 (phospholipase C beta 4)
- PLCH1 (phospholipase C eta 1)
- DEF8 (differentially expressed in FDCP 8 homolog)
- DAGLA (diacylglycerol lipase alpha)
- TRPC3 (transient receptor potential cation channel subfamily C member 3)
- UNC13B (unc-13 homolog B)
- PNLIPRP2 (pancreatic lipase related protein 2 (gene/pseudogene))
- GMIP (GEM interacting protein)
- PRKCA (protein kinase C alpha)
- PLPP3 (phospholipid phosphatase 3)
- CHN2 (chimerin 2)
- CEL (carboxyl ester lipase)
- RASSF1 (Ras association domain family member 1)
- CDC42BPB (CDC42 binding protein kinase beta)
- PNPLA4 (patatin like domain 4, phospholipase and triacylglycerol lipase)
- SNTG1 (syntrophin gamma 1)
